Highly expressed in Neural progenitor cell derived
Rattus norvegicus, miEAA, Cellular miRNAome Highly expressed mature

microRNAs (10):
- rno-miR-30a-5p
- rno-miR-99b-5p
- rno-miR-92a-3p
- rno-miR-30d-5p
- rno-miR-10a-5p
- rno-miR-20a-5p
- rno-miR-27a-3p
- rno-miR-148a-3p
- rno-miR-21-5p
- rno-miR-103-3p
